Disease: severe combined immunodeficiency 124
Species: Xenopus tropicalis
Database: Alliance of Genome Resources disease annotations
Description: A severe combined immunodeficiency that is characterized by the onset of recurrent infections in infancy or early childhood and that has material basis in homozygous or compound heterozygous mutation in the NHEJ1 gene on chromosome 2q35.
Identifier: DOID:0061090
Synonyms: CERNUNNOS-XLF DEFICIENCY; IMD124; Immunodeficiency 124; NHEJ1 Syndrome; SCID, Autosomal Recessive, T Cell-Negative, B Cell-Negative, NK Cell-Positive, with Microcephaly, Growth Retardation, and Sensitivity to Ionizing Radiation; Severe Combined Immunodeficiency with Microcephaly, Growth Retardation, and Sensitivity to Ionizing Radiation
Parent terms: is a autosomal recessive disease; is a microcephaly; is a severe combined immunodeficiency; is a Growth Disorders
Evidence codes: IEA electronic annotation

Associated genes (1):
- nhej1 (non-homologous end joining factor 1): implicated via orthology, IEA based on NHEJ1 (Hsa)
